Organism: Gallus gallus
Source: Gene Ontology annotations
Aspect: cellular component
Evidence codes: IEA electronic annotation

Genes annotated directly (1):
- VAMP1 (vesicle-associated membrane protein 1 (synaptobrevin 1)): located in, IEA

GO term: tertiary granule membrane
The lipid bilayer surrounding a tertiary granule.
Identifier: GO:0070821
Parent terms: is a secretory granule membrane; part of tertiary granule
